# Pou4f1 (POU domain, class 4, transcription factor 1)

Organism: Mus musculus
Source: RegNetwork

Targets (11):
Tac1, H3c10, H3c7, Hipk2, Runx1, H3c11, Esr1, H3f3a, Ntrk1, Trp53, H3c8
